Organism: Homo sapiens
Source: Enrichr library PheWeb 2019
Set type: genes mapped to variants associated with a trait
Resource: http://pheweb.sph.umich.edu/

Genes (25):
TRIM77 TGFB2 BRS3 UCK1 AC187652.1 TRIM61 RGS7 TACR3 SPATS2L CEP44 NOX4 MKI67 ANKK1 PROX1 ROBO2 EPHA3 RPS6KC1 TTC12 MYO5A CXCL3 MTHFD2L MZT1 SST TENM3 PITX2

Set: Atrial fibrillation and flutter
